MEF
Mus musculus, Enrichr library Mouse Gene Atlas

Set type: genes expressed above or below average in a tissue or tissue sample
Resource: http://biogps.org/downloads/

Genes (300):
Fzd7, Tnfrsf10b, Ddr2, Septin11, LOC100503471, Hmga2, Pdgfc, Septin2, Pla2g4c, Wdfy3, Rictor, Ctnnd1, 7630403G23Rik, Akt1s1, Amotl2, Mecom, Ccnd2, Tmem41b, Nradd, Bcl2l2, Flnb, Snx7, Wnt5a, Nudt6, Tmtc3,
Hdlbp, Ccdc102a, Bmp1, Vgll3, Tnc, Gpr176, C79491, Qsox1, Mex3c, Tpm1, Gulp1, D3Wsu167e, Fbxl7, Ntn4, Stox2, Dpysl3, Hoxc5, Flnc, Masp1, Gtf3c1, Stx1b, Axl, Gatad2a, Pik3c2a, Polr2e,
Nxn, Adgra2, Tradd, Zyx, Sec23a, Ikbip, Disp1, Loxl1, Peg12, Col5a1, Zfp469, Rps20, Shank1, Adamts12, Akt1, Arl13b, LOC100216343, Rxra, Mex3a, Phlda3, Map4k5, LOC269472, Ptprs, Nfatc4, Farp1,
Lhx9, Loxl2, Sec63, Btbd19, Cdkl4, 4930429B21Rik, 8030476L19Rik, Pcdhb2, Ryk, Tll1, Sprr2k, Cep170, Cdkn2a, Ube2i, Cdkn2b, Cd276, Parva, Arhgef25, Phc2, St7l, Pappa, Adam19, Krt33b, Pabpc4l, Il17rd,
Zmat3, 2310076G05Rik, Glipr2, Ubox5, Fbln5, Prss23, Arf4, Pmepa1, Itgb5, Bicd2, Pcdh19, Tgfb3, Kctd5, 4930555B11Rik, Eogt, 9230114K14Rik, AA881470, Serpine1, Itgb1, 9230112E08Rik, Anxa6, Itga9, Eda, Slit2, Eda2r,
Sh3rf1, Tsc22d2, Tmeff1, Arhgef40, Htr1b, Cald1, 4930562C15Rik, Txnrd1, Ror2, Lrrc58, Hoxc6, Ddb1, Sema3a, Cavin2, Mrc2, Tmem198b, Ptk7, 0610038B21Rik, Selenon, Zfp319, Igkv9-120, Arid5b, Uba3, Rtel1, Ldlrad4,
Ncam1, Vcl, Cdh10, Prr15, Kif5b, Stau1, Zfp518b, Tead1, Med6, Extl3, Zfhx3, Trub1, Efna2, Ston1, Rnd3, C76332, A830029E22Rik, Fkbp10, Tmtc4, Atp10a, Pard6g, Lats2, Eif4g2, Sorcs2, Fibin,
Col12a1, Dnaaf9, Itgav, Zc3h7b, Gpc2, Wnt9a, Nid1, Bmal2, Picalm, Cttn, Ccn1, Ubap2l, Ccn2, 4930456G14Rik, Igf1r, 2010300F17Rik, Syde1, 2610034E01Rik, Bag2, Crlf1, Mcam, Ccn4, Ccdc80, Mical2, Igf2r,
Crim1, Fam91a1, Hoxd13, B4galt2, Rbfox2, Smim15, Tubb2a-ps2, Phldb2, Uba1, 2410018L13Rik, Shc2, Ltbp2, Arl1, Mdh1, Hoxd12, Cnn2, Epha1, Rock2, Tnpo2, Pvt1, Gemin7, Obsl1, 5730471H19Rik, Hhat, Actn1,
Ltbp1, Yap1, Rhobtb3, Pdlim5, Mettl4-ps1, Gpc4, Fbn1, Lpp, Itga5, Aen, Tgfb2, Hs2st1, Samd4, Spred3, Myh10, Dzip1l, Gask1b, Pmaip1, Uba6, Pdlim7, Sh3rf3, Adm, Ckap4, Ddah1, Capn2,
Lpar4, Fn1, Map3k7, Ccnyl1, Ehd2, Fbln2, 9430030N17Rik, Zdhhc20, Mid1, Ccng1, Lrrc15, Col5a2, Galnt18, Bcl9l, Gm10399, Cad, Lamb1, Wwc2, Ntf3, BC022687, D13Ertd787e, Pibf1, Myo1c, Plcl1, Cpa6,
Efnb2, Abcc1, Hspg2, Igf2bp3, Dbn1, Thbs1, Senp5, Gjd4, Trim16, Zfp286, Glrx3, Fyttd1, Ptk2, Fbxo17, 2610011E03Rik, Gm6607, Unc5b, Lbh, Dnm3os, 6330562C20Rik, Nuak1, Maged2, Pcdh18, Zfp583, Dysf
